pspc1
Homo sapiens, Harmonizome dataset GeneRIF Biological Term Annotations

paraspeckle component 1. This gene encodes a nucleolar protein that localizes to punctate subnuclear structures that occur close to splicing speckles, known as paraspeckles. These paraspeckles are composed of RNA-protein structures that include a non-coding RNA, NEAT1/Men epsilon/beta, and the Drosophila Behavior Human Splicing family of proteins, which include the product of this gene and the P54NRB/NONO and PSF/SFPQ proteins. Paraspeckles may function in the control of gene expression via an RNA nuclear retention mechanism. The protein encoded by this gene is found in paraspeckles in transcriptionally active cells, but it localizes to unique cap structures at the nucleolar periphery when RNA polymerase II transcription is inhibited, or during telophase. Alternative splicing of this gene results in multiple transcript variants. A related pseudogene, which is also located on chromosome 13, has been identified. [provided by RefSeq, Aug 2011] (NCBI Entrez Gene Database, 55269)

Set type: biological term
Association: gene-biological term associations from literature-supported statements describing functions of genes
Measurement: association by literature curation

Genes (2):
NONO, PSPC1
